Organism: Homo sapiens
Source: Harmonizome dataset GO Molecular Function Annotations 2023
Set type: molecular function
Association: gene-molecular function associations from curated gene annotations
Measurement: association by literature curation

Genes (14):
- CMKLR1 (chemerin chemokine-like receptor 1)
- CCR5 (C-C motif chemokine receptor 5)
- CCR4 (C-C motif chemokine receptor 4)
- CCR8 (C-C motif chemokine receptor 8)
- CCR3 (C-C motif chemokine receptor 3)
- CCR1 (C-C motif chemokine receptor 1)
- CXCR3 (C-X-C motif chemokine receptor 3)
- GPR17 (G protein-coupled receptor 17)
- CCR2 (C-C motif chemokine receptor 2)
- ACKR4 (atypical chemokine receptor 4)
- CCR6 (C-C motif chemokine receptor 6)
- CX3CR1 (C-X3-C motif chemokine receptor 1)
- CXCR1 (C-X-C motif chemokine receptor 1)
- ACKR2 (atypical chemokine receptor 2)

Set: G protein-coupled chemoattractant receptor activity
Combining with a chemoattractant and transmitting the signal across the membrane by activating an associated G-protein; promotes the exchange of GDP for GTP on the alpha subunit of a heterotrimeric G-protein complex. (Gene Ontology, GO_0001637)
Link: http://amigo.geneontology.org/amigo/term/GO:0001637
